GO term: tripeptidyl-peptidase activity
Species: Homo sapiens
Database: Gene Ontology annotations
Description: Catalysis of the release of an N-terminal tripeptide from a polypeptide.
Identifier: GO:0008240
Parent terms: is a serine-type exopeptidase activity
Aspect: molecular function
Evidence codes: EXP inferred from experiment; IBA biological aspect of ancestor; IDA direct assay; IEA electronic annotation; IMP mutant phenotype; TAS traceable author statement

Genes annotated directly (4):
- ACE (angiotensin I converting enzyme): enables, IDA (has input GNRH1) PMID:2983326
- DPP4 (dipeptidyl peptidase 4): enables, IDA PMID:41239757
- TPP1 (tripeptidyl peptidase 1): enables, IMP PMID:10617131; IMP PMID:10679303; IDA PMID:10965052; IDA PMID:11054422; 3 more
- TPP2 (tripeptidyl peptidase 2): enables, EXP PMID:25525876; EXP PMID:30533531; TAS PMID:9974389; IEA; 1 more
